Transcription factor: Mitf (melanogenesis associated transcription factor) (part 2 of 2)
Species: Mus musculus
Database: UniBind robust binding sites
Method: ChIP-seq peaks with a well-placed motif match, within 1000 bases of a transcription start site; from most of the collection's experiments

Genes with a site, most supported first, continued:
Sec16a, 0610009E02Rik, Agpat2, Surf2, Surf1, Slc2a6, Brd3, Ralgds, Ak8, Spaca9, Ddx31, Gtf3c4, Ntng2, 6530402F18Rik, Med27, Rapgef1, Coq4, Trub2, Cercam, Odf2, Gle1, Dync2i2, Set, Pkn3, Tbc1d13,
Spout1, Lrrc8a, ENSMUSG00000100747, Nup188, Dolk, Sh3glb2, Crat, Ptpa, Ntmt1, BC005624, Usp20, Ass1, Fubp3, Nup214, ENSMUSG00000050592, Ptges2, Gm37169, Dpm2, St6galnac6, Fpgs, Ttc16, Ptrh1, Stxbp1, Lrsam1, Rpl12,
Psmd5, Phf19, Gm13448, Cntrl, Gsn, Stom, Ttll11, Mrrf, Rbm18, Ptgs1, Rc3h2, Rabgap1, Zbtb26, Zbtb6, Lhx2, ENSMUSG00000108210, Psmb7, Nr6a1, Wdr38, ENSMUSG00000085755, Golga1, Scai, Qtman, Zeb2, Orc4,
Mbd5, Rbm43, Rif1, Stam2, Arl6ip6, Prpf40a, Rprm, Gpd2, ENSMUSG00000054181, Cytip, Wdsub1, Marchf7, Rbms1, Tank, Stk39, Cers6, Bbs5, Fastkd1, Phospho2, Cfap210, Ubr3, Gorasp2, Gm26558, Tlk1, Cybrd1,
Hat1, Pdk1, Ola1, Gpr155, Wipf1, Atf2, Lnpk, ENSMUSG00000087205, Hnrnpa3, Gm24574, Nfe2l2, E030042O20Rik, Plekha3, Ube2e3, Itga4, Itprid2, Nckap1, Dusp19, Zc3h15, Fam171b, Selenoh, ENSMUSG00000099206, Ptprj, Mtch2, Ptpmt1,
ENSMUSG00000091037, Celf1, Slc39a13, Arfgap2, Cstpp1, Ckap5, Arhgap1, Zfp408, Slc35c1, Ext2, Hsd17b12, Api5, Rag2, Commd9, Ldlrad3, Gm13866, Trim44, Nat10, Caprin1, A930018P22Rik, Hipk3, Depdc7, Rcn1, Dnajc24, ENSMUSG00000074981,
Katnbl1, Emc7, Fmn1, Zfp770, Dph6, Gm13972, G630016G05Rik, ENSMUSG00000086328, Spred1, Fam98b, Rasgrp1, Gpr176, Bub1b, Plcb2, Rpusd2, Rmdn3, Dnajc17, Zfyve19, Vps18, Ino80, Mga, Haus2, Lrrc57, Stard9, Ubr1,
Tubgcp4, Zscan29, Serf2, Eif3j1, ENSMUSG00000104603, Spg11, B2m, Sord, Spata5l1, Coxfa4l3, Bloc1s6, Bloc1s6os, Myef2, Shc4, Eid1, Galk2, Dtwd1, Fam227b, Usp8, Trpm7, Ciao1, Tmem127, Stard7, ENSMUSG00000103957, Zfp661,
Mrps5, Nphp1, Bub1, Morrbid, Zc3h8, Polr1b, AI847159, Slc20a1, Gm56350, Mir6339, Idh3b, Vps16, Pced1a, Adissp, ENSMUSG00000087405, Cenpb, Ap5s1, Rnf24, ENSMUSG00000083671, Gm14281, 5330413P13Rik, Tmem230, Pcna, ENSMUSG00000087377, Shld1,
Mcm8, Trmt6, Plcb1, Mkks, Slx4ip, Gm56450, Tasp1, Kif16b, Dstn, Snx5, Mgme1, Dtd1, Xrn2, Cst7, Abhd12, Nanp, Fkbp1a, ENSMUSG00000087433, Psmf1, Slc52a3, Tbc1d20, H13, Dusp15, Pofut1, Plagl2,
Asxl1, 2500004C02Rik, Nol4l, Commd7, Bpifb4, Cdk5rap1, E2f1, Zfp341, ENSMUSG00000097602, Eif2s2, Ncoa6, Acss2, Gss, ENSMUSG00000085010, Trpc4ap, Mmp24os1, Ergic3, 6430550D23Rik, Spag4, Rbm39, Phf20, Cnbd2, Scand1, Aar2, Dlgap4,
4930405A21Rik, Samhd1, Manbal, Blcap, Ctnnbl1, Snhg17, Dhx35, Top1, Plcg1, Srsf6, Oser1, ENSMUSG00000099632, Fitm2, ENSMUSG00000053353, Ttpal, Pkig, Gm11455, Dbndd2, Acot8, Zswim3, Ctsa, Neurl2, Slc12a5, Ncoa5, Elmo2,
Trp53rka, Zmynd8, Ncoa3, Gm11464, ENSMUSG00000085129, Trp53rkb, Arfgef2, Stau1, Snai1, Ube2v1, Cebpb, Gm14321, Ptpn1, Pard6b, Adnp, Zfp64, Rae1, Rbm38, ENSMUSG00000087442, Rab22a, Ppp4r1l-ps, Stx16, Npepl1, Gnas, Ctsz,
Prelid3b, Psma7, Ss18l1, Osbpl2, Ppdpf, Rtel1, Zgpat, Arfrp1, Uckl1, Prpf6, Tcea2, Polr3k, Il7, Gm16685, Gm37647, C030034L19Rik, ENSMUSG00000088004, Pag1, Snx16, E2f5, Ca13, ENSMUSG00000082766, Hps3, Hltf, Gyg1,
Mir7007, Tbl1xr1, Gm43672, Nceh1, Eif5a2, 1700112D23Rik, Sec62, ENSMUSG00000097786, Skil, Ttc14, Dcun1d1, ENSMUSG00000085655, Mccc1, Mccc1os, Anxa5, 1810062G17Rik, Mir7009, Spry1, Gm42922, Ankrd50, Pgrmc2, D3Ertd751e, Sclt1, ENSMUSG00000102715, Gm37199,
Noct, Naa15, Rab33b, Gm38160, Gm37261, Gm37170, Gm42899, Nhlrc3, Proser1, Exosc8, Alg5, Spart, Rnf13, Siah2, 4930593A02Rik, Mbnl1, 4931440P22Rik, Mir8120, Ccnl1, Gm37305, Rsrc1, Gfm1, Mfsd1, Trim59, Kpna4,
Ppm1l, Fnip2, 4930589L23Rik, Tmem144, ENSMUSG00000074513, Fbxw7, Gatb, ENSMUSG00000085527, Rps3a1, Gm37933, Lrrc71, Mettl25b, Isg20l2, Bcan, Mef2d, 1700113A16Rik, Glmp, Smg5, Bglap3, Pmf1, Slc25a44, Ubqln4, Lamtor2, Arhgef2, ENSMUSG00000093390,
Msto1, Fdps, Clk2, Scamp3, Gba1, Zbtb7b, Gm15417, Flad1, Pygo2, Adar, Ube2q1, 4632404H12Rik, Gm8969, Il6ra, Gm42809, Ltap1, Ubap2l, Gm53012, Tpm3, Jtb, Crtc2, Dennd4b, Npr1, Snapin, Chtop,
S100a13, S100a1, S100a3, S100a6, Them4, Snx27, Gabpb2, Gm16740, Cers2, ENSMUSG00000093424, Arnt, Ctss, Ensa, Prpf3, Gm26594, Mrps21, C920021L13Rik, Ciart, Ca14, Bola1, Fcgr1, Nudt17, Rnf115, Polr3c, Chd1l,
Gm43075, Prkab2, Gm5544, Notch2, Wars2, Atp1a1, Gm42682, Csde1, Nras, Lrig2, ENSMUSG00000105659, Slc16a1, St7l, Capza1, Ddx20, Gm43848, Rap1a, ENSMUSG00000104835, ENSMUSG00000000562, Gm53046, ENSMUSG00000074344, Wdr77, Atp5pb, Gm42890, Gm43070,
Lrif1, Lamtor5, Rbm15, Gstm5, 4933431E20Rik, Gstm1, Sars1, Prpf38b, Eeig2, Rnpc3, Dph5, A930005H10Rik, Extl2, Slc30a7, Slc72a1, Snx7, Ptbp2, Rwdd3, Gclm, Dnttip2, 4930447N08Rik, Sec24d, Camk2d, Ank2, Tifa,
ENSMUSG00000092701, Gar1, Lef1, Lef1os1, Aimp1, Tbck, Ppa2, Gm43254, Cisd2, Ube2d3, 4930539J05Rik, Manba, Slc39a8, Gm5281, Gm9408, Ppp3ca, ENSMUSG00000106439, H2az1, ENSMUSG00000105676, Lamtor3, Gm43689, Metap1, Eif4e, Mir1956, Gtf2b,
Pkn2, 9530052C20Rik, Gm43646, Selenof, Hs2st1, Sh3glb1, Odf2l, Spata1, Gng5, Dnase2b, Prkacb, Fubp1, Dnajb4, Zzz3, Gm40182, 5730460C07Rik, Zranb2, ENSMUSG00000105834, Ptger3, Wls, ENSMUSG00000088790, Fam110b, ENSMUSG00000085295, Sdcbp, Asph,
ENSMUSG00000092724, Plekhf2, Ndufaf6, Trp53inp1, Ccne2, Dpy19l4, Pip4p2, Wwp1, Pnisr, Fbxl4, Mms22l, Ndufaf4, ENSMUSG00000046219, Gm11906, Map3k7, Mdn1, Rragd, Ube2j1, 4933421O10Rik, Rars2, Orc3, Slc35a1, Smim8, ENSMUSG00000082367, Zfp292,
Mob3b, C9orf72, ENSMUSG00000084828, Tzmp1, Topors, B4galt1, Spink4, Nfx1, Ubap2, Sigmar1, Stoml2, Atosb, ENSMUSG00000096974, Rusc2, Tesk1, Ccdc107, Rmrp, ENSMUSG00000087142, Gba2, Rgp1, Clta, Zbtb5, 1700055D18Rik, Tomm5, Exosc3,
Dcaf10, Slc25a51, Trmo, Nans, Tbc1d2, Galnt12, Col15a1, Erp44, Invs, Tex10, Nipsnap3b, 4930522O17Rik, Slc44a1, n-R5s185, Epb41l4b, Lpar1, Dnajc25, ENSMUSG00000092345, Snx30, Slc31a2, Slc31a1, Fkbp15, Wdr31, Bspry, Orm3,
Atp6v1g1, Tmem268, Tnfsf8, Trim32, Tlr4, Cdk5rap2, Kdm4c, ENSMUSG00000085482, Ttc39b, Snapc3, Psip1, Ccdc171, Rraga, Haus6, Plin2, Rps6, Focad, Klhl9, Gm26566, Cdkn2a, Tusc1, Caap1, Ift74, Mysm1, ENSMUSG00000086251,
0610025J13Rik, Usp1, Itgb3bp, Pgm1, Gm12702, Ttc4, Fam151a, Ssbp3, Lrrc42, Ift25, Scp2, Coa7, Cc2d1b, Gm12743, Txndc12, Btf3l4, Kti12, Eps15, Ttc39a, Ttc39aos1, Faf1, Cmpk1, Tal1, Efcab14, Atpaf1,
Faah, ENSMUSG00000028698, Ipp, Gpbp1l1, Prdx1, Urod, Hectd3, Eif2b3, Kif2c, Eri3, ENSMUSG00000108127, Atp6v0b, Ipo13, Elovl1, Cdc20, Ebna1bp2, Cfap57, Gm12898, Ybx1, Foxj3, Frg2f1, Nfyc, Exo5, Smap2, Rlf,
Ppt1, Cap1, Pabpc4, Macf1, Rragc, Gm12905, Meaf6, Gm12932, Mrps15, Lsm10, Stk40, Thrap3, Trappc3, Adprs, Ago3, Psmb2, AU040320, Ncdn, Zmym4, Sfpq, Zmym6, Smim12, Rbbp4, Zbtb8os, Mecr,
Oprd1, Ythdf2, ENSMUSG00000077323, Gm28872, Taf12, Snora16a, Snhg12, ENSMUSG00000105911, Phactr4, Dnajc8, Xkr8, Fam76a, Wdtc1, Slc9a1, Mir5122, Tent5b, Trnp1, Gpatch3, Pigv, Arid1a, Rps6ka1, Hmgn2, Dhdds, Cep85, Zfp593,
Slc30a2, Pafah2, Stmn1, ENSMUSG00000092812, Maco1, Rsrp1, Clic4, Srrm1, Srsf10, Pnrc2, Hmgcl, Eloa, ENSMUSG00000059291, Zfp46, Hnrnpr, Kdm1a, C1qc, Zbtb40, Cdc42, ENSMUSG00000101493, Usp48, Mul1, Otud3, Tmco4, Micos10,
Gm16287, Capzb, ENSMUSG00000087943, ENSMUSG00000092909, Gm52956, Mrto4, Emc1, Ubr4, Rcc2, Necap2, Fbxo42, Zbtb17, Fblim1, Tmem82, Dnajc16, Gm13053, Vps13d, Camta1, Dnajc11, Phf13, Nol9, Tas1r1, Espn, Hes2, Icmt,
Kcnab2, Nphp4, A430005L14Rik, Dffb, Cep104, Tprg1l, Prxl2b, Tnfrsf14, Gnb1, Nadk, Slc35e2, Ssu72, Atad3a, Atad3aos, Mxra8os, Acap3, Pusl1, Sdf4, B3galt6, Gm16008, Noc2l, Cdk6, Pex1, Rbm48, Cyp51,
Gtpbp10, Sri, Dbf4, Slc25a40, Abcb1a, Dmtf1, Gm24666, Phtf2, Tmem60, Fgl2, Napepld, Psmc2, Dnajc2, Orc5, 6030443J06Rik, 5031425E22Rik, Srpk2, Cdk5, Agap3, ENSMUSG00000104190, Abcf2, Nub1, Rheb, Prkag2, 2900005J15Rik,
Galnt11, ENSMUSG00000054116, 1700096K18Rik, Paxip1, Insig1, Gm26608, Rbm33, Ube3c, Dnajb6, ENSMUSG00000053121, Selenoi, Slc35f6, Mir5625, Cenpa, Ost4, Khk, Slc5a6, Atraid, Cad, Mpv17, Ift172, Zfp512, ENSMUSG00000106950, Slc4a1ap, Supt7l,
Rbks, Babam2, Gm10463, Fosl2, Ppp1cb, Gm43312, Pisd, Prr14l, Ywhah, Ctbp1, Fam53a, ENSMUSG00000097271, Tmem129, Tacc3, Letm1, Nelfa, Nat8l, Poln, Haus3, Mxd4, Rnf4, Tnip2, Sh3bp2, Slc75a1, Nop14,
Grk4, Htt, Tbc1d14, Bloc1s4, Gm43701, Man2b2, Clnk, Bod1l, Cpeb2, Fbxl5, Gm43182, Gm42555, Qdpr, Lap3, Med28, Lcorl, ENSMUSG00000105459, Gm43176, 8030423F21Rik, Pi4k2b, Rbpj, ENSMUSG00000094244, C030018K13Rik, Klf3, ENSMUSG00000097640,
ENSMUSG00000106205, Fam114a1, Mir574, Tmem156, Rfc1, Lias, Rpl9, Smim14, Gm43552, ENSMUSG00000107195, Pds5a, Tmem33, Gm40314, Guf1, ENSMUSG00000107291, Commd8, Gm43717, Kit, Srd5a3, Tmem165, Exoc1, Cracd, ENSMUSG00000103529, Aasdh, Ppat,
Paics, Srp72, Hopx, ENSMUSG00000087541, Rest, Polr2b, Noa1, Uba6, Ythdc1, Utp3, Rufy3, Grsf1, Mob1b, Cox18, Mthfd2l, Thap6, Rchy1, Cdkl2, Uso1, Naaa, Sdad1, Nup54, Scarb2, Septin11, Gm43173,
Ccng2, Gm33370, Gm33100, Bmp2k, Gm9484, ENSMUSG00000089809, ENSMUSG00000089062, Enoph1, Hnrnpdl, Sec31a, 5430416N02Rik, ENSMUSG00000098711, ENSMUSG00000098793, Gm42690, Lin54, ENSMUSG00000088742, Cds1, Aff1, Klhl8, Nudt9, Gm43545, Spp1, Gm42793, Lrrc8b, Lrrc8d,
Zfp644, Gm28039, Tgfbr3, Btbd8, Gfi1, ENSMUSG00000090030, Dr1, Pcgf3, Tmem175, Gak, Idua, ENSMUSG00000094409, Gm35315, Gtpbp6, Chfr, Golga3, ENSMUSG00000086247, Fbrsl1, Ddx51, Noc4l, Pus1, Chek2, Hscb, Pitpnb, ENSMUSG00000099219,
Gm27680, Tpst2, Tfip11, Srrd, Hps4, 2900026A02Rik, Selplg, Gm17122, Gm43335, Coro1c, Usp30, Fam222a, 2210016L21Rik, Sppl3, Pop5, Dynll1, ENSMUSG00000086368, Triap1, Gatc, ENSMUSG00000094377, ENSMUSG00000096243, Gcn1, Bicdl1, Gm13842, C330018A13Rik,
Taok3, Pebp1, Rfc5, ENSMUSG00000086075, Spring1, Rnft2, Plbd2, Ddx54, Rita1, Mapkapk5, Adam1a, Gm42878, Aldh2, Gm42879, Acad12, Acad10, Brap, Atxn2, Sh2b3, ENSMUSG00000104872, Cux2, Hvcn1, Vps29, Rad9b, Fam216a,
Gpn3, Atp2a2, P2rx7, Gm10064, P2rx4, Kdm2b, A930024E05Rik, Tmem120b, Gm38102, Gm43409, Psmd9, Cfap251, Bcl7a, ENSMUSG00000087336, Mlxip, Gm15747, Vps33a, Denr, Ccdc62, Vps37b, ENSMUSG00000106261, Gm43661, Ogfod2, ENSMUSG00000085433, Mphosph9,
Mtrfr, Snrnp35, Tmed2, Ddx55, Gtf2h3, Eif2b1, Dhx37, Bri3bp, Aacs, Slc15a4, Gm43474, Ran, Mmp17, Mrps17, Nipsnap2, Psph, Cct6a, Gusb, Crcp, Asl, Rabgef1, Tmem248, Gm6598, Gtf2ird2, Gm42884,
Eif4h, Bud23, Dnajc30, Bcl7b, Baz1b, Pom121, Hip1, Por, Tmem120a, Styxl1, Mdh2, Ywhag, Polr2j, Orai2, 4933404O12Rik, Vgf, Pop7, 9130604C24Rik, ENSMUSG00000106237, Epo, Gnb2, ENSMUSG00000090873, Irs3, Spacdr, Mepce,
Zkscan1, Lamtor4, Gpc2, Stag3, Gm43720, Sun1, Get4, Gpr146, Chlsn, Zfand2a, Gm42424, Mafk, Snx8, Eif3b, Amz1, Ap5z1, Tnrc18, Fbxl18, Zfp12, Zfp316, BC030343, Kdelr2, Gm20635, Daglb, Cyth3,
Aimp2, ENSMUSG00000079109, Lmtk2, Bri3, Zfp655, Rnf6, Cdk8, Gtf3a, Pan3, Slc7a1, Ubl3, Gm15409, ENSMUSG00000108207, Gm15408, Gm15411, Uspl1, Mm2pr, Hsph1, B3glct, Brca2, Pds5b, ENSMUSG00000097321, Vps50, Asns, Tmem168,
Smim30, 1110019D14Rik, Foxp2, Tes, Gm15473, Capza2, St7, ENSMUSG00000098567, ENSMUSG00000098767, ENSMUSG00000098874, Lsm8, ENSMUSG00000106874, Ing3, Fam3c, Wasl, Pot1a, ENSMUSG00000043340, Gm42547, Zfp800, Gcc1, Hilpda, Calu, Atp6v1f, Tnpo3, Ahcyl2,
Tmem209, Ssmem1, Cep41, Lncpint, Slc35b4, Akr1b1, Tmem140, Cnot4, Nup205, Stmp1, Zc3hav1, Luc7l2, Hipk2, Parp12, 4930599N23Rik, 8030453O22Rik, Adck2, Braf, Agk, Ssbp1, Trbv1, Gm38276, Trbv23, Tpk1, Cul1,
ENSMUSG00000052241, Ezh2, Rny1, Zfp746, Repin1, Gm44965, AI854703, Gimap8, Ccdc126, Pals2, Osbpl3, Hnrnpa2b1, Cbx3, Snx10, Znrf2, Ggct, Lsm5, Avl9, Kbtbd2, ENSMUSG00000108080, Nt5c3, Pyurf, Tigd2, Smarcad1, Hpgds,
Gm31520, Gng12, ENSMUSG00000053442, Il12rb2, Rpia, Rmnd5a, Rnf103, Chmp3, ENSMUSG00000107406, Kdm3a, Immt, Gm44771, ENSMUSG00000108371, Tgoln1, Mir468, Tacr1, Pole4, Aup1, Htra2, ENSMUSG00000079511, Ccdc142, Mrpl53, ENSMUSG00000087578, Mogs, Mob1a,
Tet3, Dguok, Tex261, Nagk, Exoc6b, Tprkb, Nat8f1, Dusp11, 4930553P18Rik, Add2, Snrpg, C87436, Mxd1, Snrnp27, Anxa4, Gfpt1, Arhgap25, Prokr1, Efcc1, Gm44210, Rab43, Isy1, Cnbp, ENSMUSG00000107798, Copg1,
Rab7, Rpn1, ENSMUSG00000108010, Eefsec, ENSMUSG00000107561, Ruvbl1, Sec61a1, Gm44430, Tpra1, Gm44204, Chchd6, Zxdc, Klf15, Slc41a3, Nup210, ENSMUSG00000097693, 1810044D09Rik, Tmem43, Chchd4, Nr2c2, Rbsn, Slc25a26, Mitf, Shq1, Ppp4r2,
Trnt1, Sumf1, Bhlhe40, 0610040F04Rik, Arl8b, Edem1, Rad18, Thumpd3, Gm43868, Emc3, Fancd2, Irak2, Tatdn2, Gm26982, Mkrn2, Tmem40, Tmcc1, Washc2, 9530062K07Rik, Marchf8, Gm44957, Alox5, Rassf4, Hnrnpf, ENSMUSG00000042087,
Gm43863, Rasgef1a, Csgalnact2, Zfp248, Rad52, ENSMUSG00000097831, Ninj2, Ccdc77, M6pr, Clec4b1, Lpcat3, Eno2, Spsb2, Cdca3, Usp5, Gnb3, ENSMUSG00000055818, Cops7a, ENSMUSG00000065765, Zfp384, Lpar5, Nop2, ENSMUSG00000030337, Ltbr, Ndufa9,
Cracr2a, ENSMUSG00000056771, Foxm1, Rhno1, Cd69, Smim10l1, Gm17088, ENSMUSG00000107728, Borcs5, Crebl2, Gpr19, 2810454H06Rik, Cdkn1b, Lockd, Atf7ip, Gm44140, Wbp11, BC049715, Arhgdib, Aebp2, Pyroxd1, Caprin2, Ndufa3, Tfpt, Prpf31,
Lair1, Leng8, D030047H15Rik, Gm15931, Rdh13, Gm15873, Gm18973, Gm44877, Tmem86b, Isoc2a, Zfp524, Gm44973, Epn1, Zfp787, Zfp444, Zfp28, Clcn4, Mir5620, Vmn2r56, Zscan18, Zscan22, Rps5, Trim28, Chmp2a, Lig1,
Zswim9, Selenow, Napa, Meis3, Inafm1, Ccdc9, Sae1, Zc3h4, Arhgap35, Gm44589, Ap2s1, Dact3, 9330104G04Rik, Calm3, Six5, Eml2, Mir330, Rtn2, Gm44698, Polr1g, Nkpd1, Ppp1r37, Gemin7, Clasrp, Clptm1,
Gm44659, Pvr, ENSMUSG00000090075, Kcnn4, Smg9, Irgq, Gm53033, Rps19, Zfp526, Dedd2, Cic, Bckdha, Exosc5, B9d2, Ccdc97, Egln2, Rab4b, Snrpa, Actmap, Pld3, 2310022A10Rik, Zfp607b, Zfp59, Psmc4, Fbl,
ENSMUSG00000109015, Dyrk1b, Eid2, Timm50, Supt5, Rps16, ENSMUSG00000077711, Sirt2, Nfkbib, Hnrnpl, Gm44702, Map4k1, Eif3k, Rasgrp4, Fam98c, ENSMUSG00000099098, Yif1b, Zfp27, Zfp74, ENSMUSG00000063623, Gm26920, Zfp566, Zfp382, Capns1, 1700020L13Rik,
Wdr62, E130208F15Rik, ENSMUSG00000109467, Arhgap33, Tmem147, Tmem147os, ENSMUSG00000100029, Fxyd5, Hpn, Pdcd2l, Gm12758, ENSMUSG00000086526, Lsm14a, ENSMUSG00000108732, Pepd, Cebpa, Gm45091, Lrp3, Nudt19, ENSMUSG00000097509, Pdcd5, Zfp507, E130304I02Rik, Uri1, Gm30684,
Ccne1, Zfp939, ENSMUSG00000046372, AW146154, Gm20449, Zfp788, Zfp715, Cd33, Zfp719, Klk8, 2310002F09Rik, Shank1, Emc10, Garin5a, Vrk3, Zfp473, Atf5, ENSMUSG00000074141, Nup62, Akt1s1, Tbc1d17, Mir707, Ptov1, Ap2a1, Irf3,
Scaf1, Rps11, Rpl13a, Pih1d1, Aldh16a1, Snrnp70, Ftl1, ENSMUSG00000110350, Bax, Dhdh, Nucb1, Bcat2, Dbp, Sphk2, Rpl18, ENSMUSG00000003271, ENSMUSG00000109602, Tmem143, Syngr4, Emp3, Odad1, Nomo1, Tph1, Saal1, Gtf2h1,
Hps5, Uevld, Mrgpra6, Prmt3, Fancf, Tubgcp5, Chrna7, Gm27252, Klf13, Mtmr10, Gm45212, Mphosph10, Mcee, Selenos, Gm45081, Chsy1, Asb7, Lins1, Adamts17, Gm44686, Chaserr, ENSMUSG00000087896, Polg, ENSMUSG00000108599, Zfp710,
Sema4b, Gm45206, Cib1, Gdpgp1, Rccd1, Hddc3, Gm44851, Furin, Gm15880, Zscan2, Wdr73, Nmb, Sec11a, Platr32, Rps17, Cpeb1, 3110040N11Rik, Gm45845, Gm45016, Efl1, Saxo2, Mex3b, ENSMUSG00000109383, Ctsc, Tmem135,
Gm44995, Gm44996, Crebzf, Tmem126a, Gm44907, Tmem126b, Pcf11, Rab30, ENSMUSG00000074024, Ddias, Prcp, Nars2, C230038L03Rik, Gab2, Ndufc2, Rsf1, Aamdc, Clns1a, Rsf1os2, Gm23479, Uvrag, Gm45185, Dgat2, Map6, Gm26705,
ENSMUSG00000053360, Neu3, Xrra1, Spcs2, Pold3, Mrpl48, Rab6a, Gm44545, P2ry2, Fchsd2, Stard10, Arap1, ENSMUSG00000110239, Folr1, Lamtor1, Tomt, Lrrc51, Pgap2, Nup98, Rhog, Stim1, Smpd1, Trim3, Arfip2, ENSMUSG00000089847,
Gm45799, Taf10, Tpp1, Mrpl17, Rpl27a, Snora3, Akip1, Tmem9b, 4930431P19Rik, Nrip3, Dennd5a, Tmem41b, Gm23100, Ipo7, Wee1, Swap70, Zbed5-ps, Gm45614, Copb1, Arl6ip1, Syt17, Coq7, Vps35l, ENSMUSG00000108979, Knop1,
Iqck, Thumpd1, Eef2k, Gm15774, Polr3e, Mettl9, ENSMUSG00000053358, ENSMUSG00000053081, Usp31, Gga2, Gm44745, Rbbp6, ENSMUSG00000108452, Arhgap17, Lcmt1, Aqp8, Il21r, Xpo6, Sbk1, Lat, Spns1, Atxn2l, Cln3, Mapk3, Ypel3,
ENSMUSG00000055323, Ppp4c, Aldoa, Gm57854, Kctd13, Cdipt, Cdiptos, Maz, Zfp553, Zfp771, Dctpp1, Sephs2, Gm44729, Zfp747, Zfp764, Prr14, Srcap, 1700008J07Rik, Bcl7c, Mir762, Fbxl19, Orai3, Stx4a, Gm21974, Vkorc1,
Bckdk, Tial1, Gm32816, Bag3, Sec23ip, Gm44672, Wdr11, Ate1, Tacc2, Plekha1, ENSMUSG00000086108, 2310057M21Rik, Bub3, ENSMUSG00000108858, Oat, Eef1akmt2, Ctbp2, Edrf1, Glrx3, Bnip3, Lrrc27, Stk32c, Gm45328, Pwwp2b, Echs1,
Mtg1, Sirt3, Psmd13, Pgghg, Ptdss2, Rnh1, Slc25a22, Rplp2, Snora52, Pnpla2, Tspan4, Chid1, Ap2a2, Tollip, Ctsd, Mrpl23, Tssc4, Kcnq1ot1, Mrgpre, Dhcr7, Fadd, Mcoln1, Pnpla6, Xab2, Pet100,
Map2k7, Gm49320, Timm44, Gm7461, Gm6410, Gm32540, Irs2, Tubgcp3, 4931415C17Rik, Cul4a, Pcid2, Lamp1, Slc9d1, Dcun1d2, ENSMUSG00000107742, Tfdp1, Rasa3, Cdc16, Champ1, Coprs, Fbxo25, Mcph1, Agpat5, 6820431F20Rik, Atp7b,
Alg11, Vps36, Vdac3, Polb, Kat6a, Gm45555, Golga7, Gm45412, Nsd3, Ddhd2, Gm17484, Ash2l, Rnf170, Hook3, Gm45692, Thap1, Gm45371, Erlin2, Plpbp, ENSMUSG00000091154, Rab11fip1, Eif4ebp1, Tti2, Snord13, Mak16,
Ppp2cb, Gsr, Saraf, Gm29243, Mfhas1, Prag1, Gm38414, Lonrf1, Pcm1, Slc25a4, Acsl1, Irf2, Gm16675, Dctd, Aga, Wdr17, Sap30, Galnt7, ENSMUSG00000110289, Msmo1, Tmem192, Gm45242, Tma16, Naf1, Psd3,
Atp6v1b2, Slc18a1, Zfp869, Lpar2, Ndufa13, Tssk6, Nr2c2ap, Armc6, Sugp2, Homer3, ENSMUSG00000087408, Crtc1, Rex1bd, Isyna1, Ssbp4, Gm45546, Gdf15, Pgpep1, Lsm4, Rab3a, Pik3r2, ENSMUSG00000100691, Mast3, Map1s, Nr2f6,
Mrpl34, Bst2, Mvb12a, Colgalt1, Unc13a, Zfp709, Ap1m1, Eps15l1, Gm45779, ENSMUSG00000083922, Calr3, 1700030K09Rik, Slc35e1, ENSMUSG00000097000, Med26, Large1, Tom1, Gm45822, Hmox1, Rasd2, Nr3c2, Tmem184c, Slc10a7, Rbmxl1, Lsm6,
Smad1, Otud4, Anapc10, Abce1, Usp38, Elmod2, Gipc1, Pkn1, Ddx39a, Mir8111, Misp3, Mir1199, Mri1, G430095P16Rik, Nfix, Rad23a, Calr, ENSMUSG00000087685, Farsa, Syce2, Klf1, ENSMUSG00000003812, Junb, Trir, Tnpo2,
Dhps, Man2b1, Vps35, Orc6, Lonp2, Tent4b, Gm45662, Mt2, Mt1, Nup93, Herpud1, Gm15890, Nlrc5, ENSMUSG00000097194, Cpne2, Arl2bp, Ciapin1, Coq9, Ccdc102a, Cfap20, Cnot1, 4930513N10Rik, Slc38a7, Got2, Cmtm2b,
ENSMUSG00000078953, Pdp2, B3gnt9, Hsf4, Matcap1, ENSMUSG00000110611, Tppp3, Atp6v0d1, ENSMUSG00000104168, Ctcf, ENSMUSG00000080021, Pard6a, Acd, Cenpt, ENSMUSG00000110586, Nutf2, Pskh1, Psmb10, Dus2, Ddx28, Pla2g15, Slc7a6os, Prmt7, Zfp90, Vps4a,
Gm16208, Cog8, Nip7, Wwp2, Psmd7, Gm38042, Mir3108, Txnl4b, Dhx38, Ist1, Ap1g1, Cmtr2, Vac14, Cog4, Sf3b3, Ddx19a, Mir1957b, Wdr59, Zfp1, Cfdp1, Mon1b, Gcsh, Cmip, Plcg2, Hsbp1,
Mlycd, Mbtps1, Dnaaf1, Hsdl1, Taf1c, 6430548M08Rik, Gse1, Mir7687, Map1lc3b, Klhdc4, ENSMUSG00000077421, Slc7a5, ENSMUSG00000074052, Cyba, Snai3, Rnf166, Ctu2, Piezo1, Cdt1, Aprt, Trappc2l, Galns, Cbfa2t3, Acsf3, Gm39271,
Gm45743, Gm45894, Ankrd11, 2810013P06Rik, Spg7, Tcf25, Mc1r, Afg3l1, Nup133, Gm45890, Taf5l, Arv1, Ttc13, Fsaf1, Gnpat, Sprtn, Exoc8, Irf2bp2, Gm45805, ENSMUSG00000110498, Tomm20, Rbm34, Gm45746, Itgb1, Gm10722,
Gm10719, Kbtbd3, Aasdhppt, Mmp27, Tmem123, Maml2, Mtmr2, Cep57, Endod1, Med17, Cep295, Smco4, Slc36a4, Zfp317, Pin1, Shfl, Ppan, Eif3g, Mrpl4, Fdx2, Gm49373, Raver1, ENSMUSG00000086016, ENSMUSG00000111497, Pde4a,
Kri1, Ilf3, Qtrt1, Gm16853, AB124611, Ldlr, ENSMUSG00000097155, Prkcsh, Odad3, Zfp653, Gm16845, Gm49318, Ecsit, Acp5, Zfp809, Anln, Matcap2, Herpud2, Gm29642, Septin7, Zbtb44, ENSMUSG00000111673, Gm38346, Ets1, Dcps,
Rpusd4, Sir2l1, Hyls1, Pate2, Stt3a, Gm26787, Msantd2, Or8b1, Zfp202, Gramd1b, Sc5d, Tbcel, Hinfp, Dpagt1, Vps11, Hyou1, ENSMUSG00000111088, Slc37a4, Ift46, Kmt2a, ENSMUSG00000110773, Atp5mg, Mir7086, Gm47964, Sik3,
Zpr1, Gm47544, Bud13, Gm47197, Rexo2, Gm5617, Rbm7, Usp28, Pts, Gm47077, Sdhd, Timm8b, Dixdc1, Alg9, Sik2, Mir34b, Mir34c, ENSMUSG00000099213, Poglut3, Npat, Atm, Acat1, Cul5, Gm16124, Idh3a,
Ireb2, Ube2q2, Gm37842, Hmg20a, Peak1, Imp3, Commd4, Ppcdc, Scamp5, Rpp25, Cox5a, Fam219b, ENSMUSG00000097445, Clk3, Gm16130, Nptn, Adpgk, Hexa, Parp6, Pkm, Myo9a, Senp8, 9230112J17Rik, Gm5122, Tle3,
ENSMUSG00000074256, Glce, Mir5133, ENSMUSG00000094201, Map2k5, 2300009A05Rik, Gm16759, Aagab, Iqch, Map2k1, Tipin, Dennd4a, Ints14, Hacd3, ENSMUSG00000095892, Kbtbd13, Spg21, Rbpms2, Zfp609, Gm55596, Ppib, Snx1, Herc1, Gm23428, Mindy2,
Gm10642, Tcf12, Rfx7, 4930509E16Rik, Gm37955, Ccpg1, Pierce2, Rab27a, Atosa, Myo5a, Mapk6, 4933433G15Rik, Tmod3, Lrrc1, ENSMUSG00000099094, Elovl5, Cgas, Eef1a1, Gm47430, Slc17a5, Cdc50a, 4930429F24Rik, Irak1bp1, Elovl4, Ube3d,
Cep162, Snhg5, Zfp949, Morf4l1, Plscr1, Mir6386, Plscr2, U2surp, Gm28424, Atr, 1700065D16Rik, Xrn1, ENSMUSG00000097777, Gk5, Atp1b3, ENSMUSG00000056418, Slc25a36, Nmnat3, Copb2, ENSMUSG00000051074, Faim, Cep70, Gm38327, Stag1, Pccb,
Msl2, Gm37962, Cep63, Anapc13, Ryk, Srprb, Cdv3, Uba5, Acad11, Dnajc13, Gm37563, Mrpl3, Nudt16, Aste1, Nek11, Acy1, Parp3, Rrp9, Tex264, Dcaf1, Rbm15b, Mapkapk3, Cish, Rassf1, Ifrd2,
Gm16343, Rbm6, Mon1a, Inka1, Ip6k1, 4930535L15Rik, Rnf123, Nicn1, Gpx1, Gm37401, Usp4, Klhdc8b, Ccdc71, Usp19, Qrich1, Impdh2, Wdr6, Arih2, Nckipsd, Slc26a6, Uqcrc1, Ccdc51, Tma7, Nme6, ENSMUSG00000070282,
Cdc25a, Map4, Dhx30, Smarcc1, Mir6236, Scap, Ptpn23, Pdcd6ip, Fbxl2, Gpd1l, Stt3b, ENSMUSG00000095467, Tgfbr2, Azi2, Cmc1, Gm17399, Golga4, Ctdspl, Gm2415, Gm16295, Oxsr1, Xylb, Scn11a, Gorasp1, Ttc21a,
Eif1b, D830035M03Rik, ENSMUSG00000111816, ENSMUSG00000110730, Ctnnb1, Nktr, Abhd5, Tmem42, Gm9856, Gm49323, Exosc7, Zdhhc3, Lztfl1, Ccdc22, Gm36995, Wdr13, Bcor, Atp6ap2, Med14, Gm14634, Ddx3x, Jade3, Cfp, Elk1, Dock11,
Slc25a43, Slc25a5, Lamp2, Cul4b, Sash3, Utp14a, Gm14696, Hs6st2, Fmr1, ENSMUSG00000098736, Cd99l2, Vma21, Zfp275, L1cam, Renbp, Irak1, Mir718, Mir5132, Emd, Rpl10, Gm14846, Atp6ap1, Fam50a, ENSMUSG00000015290, Slc10a3,
F8, Fundc2, Tab3, Zfx, Eif2s3x, Fam90a1b, Apoo, Las1l, Mir223hg, Snx12, Ercc6l, Jpx, ENSMUSG00000099189, Rlim, Pbdc1, Atrx, Magt1, Atp7a, P2ry10b, Chmp1b2, Tent5d, Tceal9, Morf4l2, BC065397, Slc25a53,
Rnf128, Tsr2, Gm24460, Huwe1, Ribc1, Smc1a, Tspyl2, Rragb, Ubqln2, Sat1, Rps6ka3, Pdha1, Ap1s2, Zrsr2, Siah1b, Fancb, Mospd2, Msl3, Gm15261, Hccs, Gm15246, Kdm5d, Uty
